Absent Nasal Septum MP:0004872
Mus musculus, Enrichr library MGI Mammalian Phenotype Level 4 2024

Set type: genes associated with a phenotype
Resource: http://www.informatics.jax.org/

Genes (9):
Col2a1, Gpc6, Hhat, Lrp2, Otx2, Prtg, Rdh10, Tcof1, Vax1
